regulation of reactive oxygen species biosynthetic process
Danio rerio, Gene Ontology annotations

Any process that modulates the frequency, rate or extent of reactive oxygen species biosynthetic process.

Identifier: GO:1903426
Synonyms: regulation of reactive oxygen species anabolism; regulation of reactive oxygen species biosynthesis; regulation of reactive oxygen species formation; regulation of reactive oxygen species synthesis
Parent terms: is a regulation of biosynthetic process; is a regulation of reactive oxygen species metabolic process
Regulates: regulates reactive oxygen species biosynthetic process
Child terms with annotated genes: negative regulation of reactive oxygen species biosynthetic process (3)
Aspect: biological process
Evidence codes: IEA electronic annotation; IMP mutant phenotype

Genes annotated directly (3):
- acod1 (aconitate decarboxylase 1): acts upstream of or within, IMP PMID:23931757
- pikfyve (phosphoinositide kinase, FYVE finger containing): involved in, IEA
- hmox1a (heme oxygenase 1a): acts upstream of or within, IMP PMID:38671878

Further genes annotated to more specific terms (3):
- abcb7 (ATP binding cassette subfamily B member 7)
- hace1 (HECT domain and ankyrin repeat containing E3 ubiquitin protein ligase 1)
- park7 (parkinson protein 7)
